Term: muscle fibre
Species: Homo sapiens
Database: TISSUES (Jensen lab), knowledge channel; confidence from 1 to 5
Description: An elongated contractile cell that forms the muscles of the body.
Identifier: BTO:0000888
Parent terms: part of muscle
Aspect: BrendaTissueOBO

Genes annotated directly (2):
- CHRNE (cholinergic receptor nicotinic epsilon subunit): confidence 4, UniProtKB-RC
- CHRNG (cholinergic receptor nicotinic gamma subunit): confidence 4, UniProtKB-RC
